Structure: tail spinal cord
Species: Mus musculus
Database: Alliance of Genome Resources curated wild-type expression
Identifier: EMAPA:17700
Parent terms: part of tail central nervous system; part of spinal cord
Aspect: anatomical structure

Genes expressed here (23):
- Alk (anaplastic lymphoma kinase): (TS21, RNA in situ) PMID:16458083
- Dlx5 (distal-less homeobox 5): (TS20, RNA in situ) PMID:30889190
- Efnb1 (ephrin B1): (TS20, RNA in situ) PMID:7649373
- Emx2 (empty spiracles homeobox 2): (TS22, RT-PCR) PMID:10804179; (TS22, northern) PMID:10804179
- Hoxc11 (homeobox C11): (TS21, RNA in situ) PMID:7848872; (TS21, RNA in situ) PMID:9510030; 1 more
- Hoxc12 (homeobox C12): (TS21, RNA in situ) PMID:7848872
- Hoxc13 (homeobox C13): (TS21, RNA in situ) PMID:7848872
- Igdcc3 (immunoglobulin superfamily, DCC subclass, member 3): (TS21, knock-in reporter) PMID:11486040; (TS20, knock-in reporter) PMID:11486040
- Mab21l2 (mab-21-like 2): (TS22, RNA in situ) PMID:10495284; (TS21, RNA in situ) PMID:10495284
- Msx3 (msh homeobox 3): (TS20, RNA in situ) PMID:8887328
- Ndufb11 (NADH:ubiquinone oxidoreductase subunit B11): (TS20, RNA in situ) PMID:16962385
- Nkx1-2 (NK1 homeobox 2): (TS20, RNA in situ) PMID:30201686
- Pax3 (paired box 3): (TS22, RNA in situ) PMID:2022185
- Pou4f2 (POU domain, class 4, transcription factor 2): (TS21, RT-PCR) PMID:8537352
- Rabggtb (Rab geranylgeranyl transferase, b subunit): (TS21, RNA in situ) PMID:9031634
- Rspo1 (R-spondin 1): (TS20, RNA in situ) PMID:14732490
- Sbf2 (SET binding factor 2): (TS20, RNA in situ) PMID:16750429
- Shh (sonic hedgehog signaling molecule): (TS20, RNA in situ) PMID:9636069
- Slc25a46 (solute carrier family 25, member 46): (TS23, RNA in situ) PMID:21267068
- Sox2 (SRY (sex determining region Y)-box 2): (TS22, RT-PCR) PMID:10804179; (TS21, RNA in situ) PMID:30661984
- T (brachyury, T-box transcription factor T): (TS21, RNA in situ) PMID:30661984
- Tacc1 (transforming, acidic coiled-coil containing protein 1): (TS22, immunohistochemistry) PMID:16496324
- Zfp40 (zinc finger protein 40): (TS20, RNA in situ) PMID:8432396
